# PMC8226033-Table 8.XLSX-BP-Up-Unnamed 12

Organism: Homo sapiens
Source: Enrichr library Rummagene signatures
Set type: gene sets mined from supplementary tables of open-access papers
Resource: https://rummagene.com/

Labelled up (175):
ACVR1 ADGRL1 ADGRL3 ALCAM AMIGO1 AMIGO2 ANXA3 ARVCF ATP2C1 BSG CADM1 CADM3 CD164 CDH10 CDH11 CDH12 CDH13 CDH18 CDH19 CDH2 CDH20 CDH22 CDH24 CDH4 CDH5
CDH6 CDH7 CDH8 CDH9 CELSR1 CELSR2 CELSR3 CLDN10 CLDN11 CLDN12 CLDN5 CLSTN1 CLSTN2 CLSTN3 CNTN2 CNTN4 CNTN6 CRB2 CX3CL1 CXADR DAB1 DCHS1 DSCAM DSCAML1 EFNA5
EMB ESAM FAT1 FAT3 FAT4 FGFRL1 FLRT3 FXYD5 GPC4 GRID2 IGSF11 IGSF21 IGSF9B IL1RAP IL1RAPL1 ITGAM ITGB1 KIFAP3 KIRREL3 L1CAM LRFN3 LRFN4 LRFN5 LRRC4 LRRC4B
LRRC4C MAG MAP2K5 MAPK14 MAPK7 MBP MDGA1 MMP24 MYADM NECTIN1 NECTIN3 NLGN1 NPTN NRXN1 NTNG1 NTNG2 PCDH1 PCDH10 PCDH11X PCDH11Y PCDH15 PCDH17 PCDH19 PCDH20 PCDH7
PCDH8 PCDH9 PCDHA10 PCDHA11 PCDHA13 PCDHA3 PCDHA4 PCDHA5 PCDHA6 PCDHA7 PCDHA8 PCDHA9 PCDHAC1 PCDHAC2 PCDHB11 PCDHB12 PCDHB13 PCDHB14 PCDHB15 PCDHB16 PCDHB8 PCDHGA1 PCDHGA10 PCDHGA11 PCDHGA12
PCDHGA2 PCDHGA3 PCDHGA4 PCDHGA5 PCDHGA6 PCDHGA7 PCDHGA8 PCDHGA9 PCDHGB1 PCDHGB2 PCDHGB4 PCDHGB5 PCDHGB6 PCDHGB7 PCDHGC3 PCDHGC4 PCDHGC5 PECAM1 PIK3CB PKD1 PLXNB2 PLXNB3 PTPN23 PTPRD PTPRF
PTPRM PTPRS PTPRT RIC8A ROBO1 ROBO2 ROBO3 ROBO4 SDK1 SDK2 SLITRK1 SLITRK2 SLITRK3 SPARCL1 TENM1 TENM2 TENM3 TENM4 TGFB2 TGFBR2 TRO UNC5D VCAM1 VSTM2L WNK1

Study: PMC8226033
